mitochondrial promoter sequence-specific DNA binding
Bos taurus, Gene Ontology annotations

Binding to a DNA region that controls the transcription of the mitochondrial DNA.

Identifier: GO:0001018
Parent terms: is a transcription cis-regulatory region binding
Aspect: molecular function
Evidence codes: IBA biological aspect of ancestor; IEA electronic annotation; ISS sequence or structural similarity

Genes annotated directly (3):
- TFAM (transcription factor A, mitochondrial): enables, ISS
- POLRMT (RNA polymerase mitochondrial): enables, IBA
- LONP1 (lon peptidase 1, mitochondrial): enables, IEA
